inhibition of oocyte maturation variant
Caenorhabditis elegans, WormBase phenotype annotations

Variations in the processes that negatively regulate the meiotic progression of oocytes (exit from diakinesis) in the absence of a signal compared to control animals.

Identifier: WBPhenotype:0000106
Parent terms: is a oocyte meiotic maturation variant

Genes whose perturbation gives this phenotype (27):
- ptc-1 (Protein patched homolog 1;SSD domain-containing protein): (RNAi) WBPaper00027739
- Y47G6A.25 (uncharacterized protein): (RNAi) WBPaper00027739
- stam-1 (Signal transducing adapter molecule 1): (allele) WBPaper00027739; (RNAi) WBPaper00027739
- sftb-1 (Splicing factor 3B subunit 1 domain-containing protein): (RNAi) WBPaper00027739
- inx-22 (Innexin): (RNAi) WBPaper00027739
- oma-1 (CCCH-type zinc finger protein oma-1): (RNAi) WBPaper00027739
- vab-1 (Ephrin receptor 1): (allele) WBPaper00027739; (RNAi) WBPaper00005670
- efn-2 (Ephrin RBD domain-containing protein): (RNAi) WBPaper00005670
- vav-1 (Protein vav;Protein vav-1): (RNAi) WBPaper00027739
- dab-1 (PID domain-containing protein): (allele) WBPaper00027739; (RNAi) WBPaper00027739
- ceh-18 (Homeobox protein ceh-18;POU domain protein): (RNAi) WBPaper00027739
- F10C2.3 (Sulfatase domain-containing protein): (allele) WBPaper00027739
- par-5 (14-3-3 domain-containing protein;14-3-3-like protein 1): (RNAi) WBPaper00027739
- M117.3 (14-3-3 domain-containing protein): (RNAi) WBPaper00027739
- K09E4.1 (Protein kinase domain-containing protein): (RNAi) WBPaper00049410
- inx-14 (Innexin-14): (RNAi) WBPaper00027739
- oma-2 (CCCH-type zinc finger protein oma-2): (RNAi) WBPaper00027739
- warf-1 (ADP-ribosylation factor 1-like 1): (RNAi) WBPaper00027739
- pkc-1 (Protein kinase C;Protein kinase C-like 1B): (allele) WBPaper00027739; (RNAi) WBPaper00027739
- gpb-1 (Guanine nucleotide-binding protein subunit beta-1;WD_REPEATS_REGION domain-containing protein): (RNAi) WBPaper00027739
- F10C2.10 (ncRNA): (allele) WBPaper00027739
- cacn-1 (Splicing factor Cactin): (RNAi) WBPaper00049410
- kin-2 (cAMP-dependent protein kinase regulatory subunit): (RNAi) WBPaper00027739
- goa-1 (Guanine nucleotide-binding protein G(o) subunit alpha): (allele) WBPaper00027739; (RNAi) WBPaper00027739
- ran-1 (GTP-binding nuclear protein ran-1): (RNAi) WBPaper00027739
- gsa-1 (Guanine nucleotide-binding protein G(s) subunit alpha): (allele) WBPaper00027739; (RNAi) WBPaper00027739
- rpt-3 (putative 26S proteasome regulatory subunit 6B): (RNAi) WBPaper00027739
